Compounds and their targets, Probes & Drugs
Organism: Homo sapiens
Each line gives the genes, then the name.

EGFR (covalent; biochemical pActivity 8.1; cellular pActivity 7.59) -> PD137191
EGFR (covalent; biochemical pActivity 8.1; cellular pActivity 7.68) -> PD135343
EGFR (covalent; biochemical pActivity 8.21) -> PD136540
EGFR (covalent; biochemical pActivity 8.22) -> PD136870
EGFR (covalent; biochemical pActivity 8.22); ERBB2 (covalent; biochemical pActivity 7.85) -> PD135052
EGFR (covalent; biochemical pActivity 8.22; cellular pActivity 6.2) -> PD137023
EGFR (covalent; biochemical pActivity 8.22; cellular pActivity 7.75) -> PD135336
EGFR (covalent; biochemical pActivity 8.22; cellular pActivity 8.61); DUS2 (cellular pActivity 5.8); ERBB3 (cellular pActivity 9.0) -> PF-6274484
EGFR (covalent; biochemical pActivity 8.23; cellular pActivity 6.96) -> PD224830
EGFR (covalent; biochemical pActivity 8.24) -> Afatinib impurity 11
EGFR (covalent; biochemical pActivity 8.25) -> PD136833
EGFR (covalent; biochemical pActivity 8.25; cellular pActivity 8.1) -> PD135341
EGFR (covalent; biochemical pActivity 8.26) -> PD136524
EGFR (covalent; biochemical pActivity 8.26) -> PD136861
EGFR (covalent; biochemical pActivity 8.26; cellular pActivity 7.57) -> PD135430
EGFR (covalent; biochemical pActivity 8.27) -> PD136888
EGFR (covalent; biochemical pActivity 8.28) -> PD136739
EGFR (covalent; biochemical pActivity 8.28) -> PD136839
EGFR (covalent; biochemical pActivity 8.28) -> PD136867
EGFR (covalent; biochemical pActivity 8.28; cellular pActivity 5.66) -> PD224831
EGFR (covalent; biochemical pActivity 8.28; cellular pActivity 8.32); ERBB2 (cellular pActivity 8.07) -> PD135299
EGFR (covalent; biochemical pActivity 8.2; cellular pActivity 7.57) -> PD135345
EGFR (covalent; biochemical pActivity 8.33; cellular pActivity 7.75); ERBB2 (cellular pActivity 7.58) -> PD135304
EGFR (covalent; biochemical pActivity 8.34) -> PD137173
EGFR (covalent; biochemical pActivity 8.35) -> PD137163
EGFR (covalent; biochemical pActivity 8.35); ERBB2 (cellular pActivity 8.35) -> PD168181
EGFR (covalent; biochemical pActivity 8.35); ERBB2 (cellular pActivity 8.35) -> PD168223
EGFR (covalent; biochemical pActivity 8.37) -> PD136531
EGFR (covalent; biochemical pActivity 8.38) -> PD136831
EGFR (covalent; biochemical pActivity 8.38; cellular pActivity 7.35) -> PD224834
EGFR (covalent; biochemical pActivity 8.4) -> PD137188
EGFR (covalent; biochemical pActivity 8.41); ERBB2 (cellular pActivity 8.41) -> PD168216
EGFR (covalent; biochemical pActivity 8.41; cellular pActivity 7.68); ERBB2 (cellular pActivity 7.85) -> PD135719
EGFR (covalent; biochemical pActivity 8.41; cellular pActivity 8.38); ERBB2 (cellular pActivity 8.12) -> PD135300
EGFR (covalent; biochemical pActivity 8.43; cellular pActivity 7.7) -> PD135425
EGFR (covalent; biochemical pActivity 8.43; cellular pActivity 7.75); ERBB2 (covalent; biochemical pActivity 7.92; cellular pActivity 7.92) -> PD135036
EGFR (covalent; biochemical pActivity 8.44; cellular pActivity 7.28) -> PD135297
EGFR (covalent; biochemical pActivity 8.46) -> PD136538
EGFR (covalent; biochemical pActivity 8.46); ERBB2 (cellular pActivity 8.46) -> PD168220
EGFR (covalent; biochemical pActivity 8.48) -> PD136836
